Relations of Homo sapiens CRCT1 in MSigDB transcription factor motif sets, through Pathway Commons

CRCT1 has its expression controlled by FOXA2; FOXC1; FOXD1; FOXF2; MYOD1; NR3C1; REPIN1; SREBF1; TCF3.